Klebsiella phage vB_KpnP_IME205: curated Gene Ontology annotations
Source: UniProt-GOA
Evidence codes: IDA direct assay

symbiont entry into host cell via disruption of host cell glycocalyx (biological process, GO:0098996)
- A0A0U3C9T3 (Depolymerase 1, capsule K47-specific): involved in, IDA PMID:32117192
